Organism: Saccharomyces cerevisiae
Source: YeastCyc, ConsensusPathDB

Genes (2):
RDL1, TUM1

Pathway: thiosulfate disproportionation III (rhodanese)
